Organism: Homo sapiens
Source: Gene Ontology annotations
Aspect: biological process
Evidence codes: IMP mutant phenotype

Genes annotated directly (1):
- CD36 (CD36 molecule (CD36 blood group)): involved in, IMP (has input butyric acid; occurs in brain microvascular endothelial cell; part of lipid transport across blood-brain barrier) PMID:21395585

Further genes annotated to more specific terms (2):
- SLC22A9 (solute carrier family 22 member 9)
- SLC5A8 (solute carrier family 5 member 8)

GO term: short-chain fatty acid transport
The directed movement of short-chain fatty acids into, out of or within a cell, or between cells, by means of some agent such as a transporter or pore. A short-chain fatty acid has an aliphatic tail containing fewer than 6 carbons.
Identifier: GO:0015912
Parent terms: is a fatty acid transport
Child terms with annotated genes: short-chain fatty acid transmembrane transport (2)
